Gene set: MP:0008540 abnormal cerebral hemisphere morphology
Species: Mus musculus
Database: Enrichr library MGI Mammalian Phenotype 2017
Set type: genes associated with a phenotype

Genes (23):
- Ache (acetylcholinesterase)
- Aga (aspartylglucosaminidase)
- Apaf1 (apoptotic peptidase activating factor 1)
- Aspm (abnormal spindle microtubule assembly)
- Atp7b (ATPase, copper transporting, beta polypeptide)
- Casp9 (caspase 9)
- Cit (citron)
- Dmrta2 (doublesex and mab-3 related transcription factor like family A2)
- Eif4h (eukaryotic translation initiation factor 4H)
- Emx2 (empty spiracles homeobox 2)
- Fgfr2 (fibroblast growth factor receptor 2)
- Fkbp8 (FK506 binding protein 8)
- Fubp1 (far upstream element (FUSE) binding protein 1)
- Gli3 (GLI-Kruppel family member GLI3)
- Gnpat (glyceronephosphate O-acyltransferase)
- Gpt2 (glutamic pyruvate transaminase (alanine aminotransferase) 2)
- Mks1 (MKS transition zone complex subunit 1)
- Nr2e1 (nuclear receptor subfamily 2, group E, member 1)
- Pten (phosphatase and tensin homolog)
- Rere (arginine glutamic acid dipeptide (RE) repeats)
- Vangl2 (VANGL planar cell polarity 2)
- Wdfy3 (WD repeat and FYVE domain containing 3)
- Zic2 (zinc finger protein of the cerebellum 2)
